# UDP-4-deoxy-4-formamido-beta-L-arabinopyranose biosynthetic process

Organism: Escherichia coli K-12
Source: Gene Ontology annotations
Aspect: biological process
Evidence codes: IMP mutant phenotype

The chemical reactions and pathways resulting in the formation of a UDP-4-deoxy-4-formamido-beta-L-arabinopyranose.

Genes annotated directly (1):
- arnA (fused UDP-4-amino-4-deoxy-L-arabinose formyltransferase/UDP-glucuronate dehydrogenase): acts upstream of or within, IMP PMID:11706007

Identifier: GO:2001315
Synonyms: UDP-4-deoxy-4-formamido-beta-L-arabinopyranose anabolism; UDP-4-deoxy-4-formamido-beta-L-arabinopyranose biosynthesis; UDP-4-deoxy-4-formamido-beta-L-arabinopyranose formation; UDP-4-deoxy-4-formamido-beta-L-arabinopyranose synthesis
Parent terms: is a nucleotide-sugar biosynthetic process; is a amino sugar biosynthetic process
